GO term: glucuronate transmembrane transport
Species: Homo sapiens
Database: Gene Ontology annotations
Description: The process in which glucuronate is transported across a lipid bilayer, from one side of a membrane to the other.
Identifier: GO:0015738
Parent terms: is a hexuronate transmembrane transport
Child terms with annotated genes: D-glucuronate transmembrane transport (1)
Aspect: biological process
Evidence codes: IEA electronic annotation

Genes annotated directly (1):
- SLC17A5 (solute carrier family 17 member 5): involved in, IEA
